Wnt receptor activity
Homo sapiens, Harmonizome dataset GO Molecular Function Annotations 2025

Link: http://amigo.geneontology.org/amigo/term/GO:0042813
Set type: molecular function
Association: gene-molecular function associations from curated gene annotations
Measurement: association by literature curation

Genes (15):
FZD5, FZD10, FZD9, RORA, PKD1, RYK, LRP6, FZD8, FZD7, FZD2, FZD6, FZD1, TSPAN12, FZD4, LRP5
